vasodilation
Homo sapiens, Harmonizome dataset GeneRIF Biological Term Annotations

An increase in the internal diameter of blood vessels, especially arterioles or capillaries, usually resulting in a decrease in blood pressure. (Gene Ontology, GO_0042311)

Set type: biological term
Association: gene-biological term associations from literature-supported statements describing functions of genes
Measurement: association by literature curation

Genes (50):
- ACE (angiotensin I converting enzyme)
- ADCYAP1R1 (ADCYAP receptor type I)
- ADD1 (adducin 1)
- ADM (adrenomedullin)
- ADRB2 (adrenoceptor beta 2)
- AGTR1 (angiotensin II receptor type 1)
- AGTR2 (angiotensin II receptor type 2)
- AMPD1 (adenosine monophosphate deaminase 1)
- APLN (apelin)
- APOA1 (apolipoprotein A1)
- APOB (apolipoprotein B)
- APPL1 (adaptor protein, phosphotyrosine interacting with PH domain and leucine zipper 1)
- ARG1 (arginase 1)
- ARRB2 (arrestin beta 2)
- ASIC3 (acid sensing ion channel subunit 3)
- BDKRB2 (bradykinin receptor B2)
- CALCA (calcitonin related polypeptide alpha)
- CFH (complement factor H)
- CHRNA3 (cholinergic receptor nicotinic alpha 3 subunit)
- CHRNB2 (cholinergic receptor nicotinic beta 2 subunit)
- CRP (C-reactive protein)
- CST3 (cystatin C)
- CYP2C9 (cytochrome P450 family 2 subfamily C member 9)
- DDAH1 (dimethylarginine dimethylaminohydrolase 1)
- EDN1 (endothelin 1)
- EDNRA (endothelin receptor type A)
- EDNRB (endothelin receptor type B)
- ESR1 (estrogen receptor 1)
- GJA4 (gap junction protein alpha 4)
- GRK2 (G protein-coupled receptor kinase 2)
- IGF1 (insulin like growth factor 1)
- IL6 (interleukin 6)
- KCNN4 (potassium calcium-activated channel subfamily N member 4)
- KDR (kinase insert domain receptor)
- NEWENTRY
- NOS3 (nitric oxide synthase 3)
- NPY (neuropeptide Y)
- NT5E (5'-nucleotidase ecto)
- P2RX1 (purinergic receptor P2X 1)
- P2RY2 (purinergic receptor P2Y2)
- PPARG (peroxisome proliferator activated receptor gamma)
- SELE (selectin E)
- SHBG (sex hormone binding globulin)
- SIRPA (signal regulatory protein alpha)
- THBS1 (thrombospondin 1)
- TNFRSF1B (TNF receptor superfamily member 1B)
- TRPV1 (transient receptor potential cation channel subfamily V member 1)
- VEGFA (vascular endothelial growth factor A)
- VIP (vasoactive intestinal peptide)
- VIPR2 (vasoactive intestinal peptide receptor 2)
